Organism: Homo sapiens
Source: TFLink, small-scale evidence

Targets (4):
- ABCB11 (ATP binding cassette subfamily B member 11): chromatin immunoprecipitation assay, inferred by curator [GTRD, IntAct_via_DoRothEA]; PMID 25675114, 27924024, 24234451
- CDKN1A (cyclin dependent kinase inhibitor 1A): chromatin immunoprecipitation assay, inferred by curator [GTRD, TRRUST]; PMID 15286705, 29087512, 27924024
- EPO (erythropoietin): inferred by curator [TRRUST]; PMID 29087512, 20368990
- EPX (eosinophil peroxidase): inferred by curator [TRRUST]; PMID 29087512, 20368990

Transcription factor: NCOA1 (nuclear receptor coactivator 1)
